ZNF253 (zinc finger protein 253)
Homo sapiens, ChEA3 tissue library, skin

Content: genes co-expressed with the factor in samples of this tissue

Co-expressed genes (300):
ATCAY NANOG ZNF714 ZNF850 ZNF90 WNK3 ZNF724 RIMKLA JAKMIP2 PIPOX DRAXIN CHST6 PCYT1B PCDH11X ZNF738 NR5A2 ZNF626 VASH2 ZNF813 CECR2 PIWIL2 ZNF681 FAM124A CALN1 ZNF525
SALL4 TUNAR LARP7 ADCY2 RP5-1155K23.4 TERF1 LIN28A L1TD1 ZNF876P GNG4 GABRB3 ZNF708 ZFP42 APELA NR6A1 ZNF107 TEX15 TET1 IGSF1 ZNF788P USP44 PRDM14 ACOXL HELLS ADGRG2
ZNF826P MYOZ3 ZNF121 TRIM71 FUT9 ACVR2B ZNF486 CD200 B3GALT1 ZNF154 ZNF8 JADE1 DNMT3B PTCHD1 ZNF620 CNTNAP2 ZNF730 ZSCAN2 SPIB IRAK1BP1 ANKRD18CP AASS LIN28B STRBP SYNE4
BNIP3P9 ZFP14 ADD2 GPR63 SNRPN ZNF101 PIF1 RAB3C GULP1 ZNF141 CFAP74 FRRS1L MRPL42 AKAP5 ZNF483 RPS6P20 ZNF43 ARID3B NLRP12 PSIP1 CRIPTO ZNF660 BEND4 RORB MTF2
LRRC36 GRID2 SPMIP5 TMEM170A E2F5 RP11-586D19.1 JARID2 ZNF675 SLC2A14 PIM2 VENTX PRM1 DPPA4 CTD-2561J22.2 ZNF649 SCAI RAB39A ZNF92 LINC02210 UNC5D IGF2BP1 ZNF678 ZBTB3 PDCD6IPP2 WDR17
NAP1L3 N4BP2 CTD-2554C21.2 NLN MYCBPAP ZNF195 ZNF713 CHEK2 ZFR2 SP4 ZNF766 DGKB SLC39A10 SGSM1 ZNF93 HAMP PKIB SLC24A2 KNOP1 DOC2A ESCO1 COL9A1 TRIM24 VRTN GALNT17
CRYGEP PLEKHD1 SVOP ZNF286A TRPM6 ANKRD62 CRIP3 AC110926.4 ZNF260 YPEL1 PGM2L1 UNC13A FUT1 ZNF589 PTBP2 TLCD3B C16orf89 KIF6 ZNF382 AK7 AC124312.1 PROKR1 PTGES3L DHODH ZBTB8B
KDM5B ZNF385C BCL2L15 MTFMT ZNF737 FAM227A SKIL KCNN3 WDR93 MEFV ZDHHC22 SMIM8 NANOGP1 ZNF674 DTWD2 LILRA2 CEACAM22P RNF125 TAFA4 POLN DPPA2 DNA2 ZNF345 F2RL3 LCK
NPHP1 TMEM132B GLB1L3 RP11-77H9.1 SEPHS1 ACBD7 ATP1A4 CBX5 PDE4C BEND2 FCAR USHBP1 RP11-124D2.7 TCF23 ADGRV1 RP11-566K19.12 ZIK1 RIMS4 IL17RD ZNF732 TLL2 IYD RAB11FIP4 C8orf34 CTCFL
ATF7IP2 AK9 IZUMO2 AS3MT CRIPTO3 SLC28A2 YWHAQP5 SLC1A6 SIGLEC8 MORN3 ZNF490 JMJD1C MYT1L TPP2 SET ZNF595 CYP1A2 PDE6B RP11-640N20.6 DCP2 WNT9B NAP1L6P TMEM213 HMGN3 DGKK
FAM153CP CPAMD8 CCDC30 CTRC ADRA1A ZNF721 RND2 TMEM266 KCNE1 CDC20B CFAP221 CDHR4 MAST1 SLC52A1 SYT1 KLKB1 SLC26A8 ZNF793 USP28 TSSC2 GRTP1 ABHD18 RP5-1000K24.2 NPFFR1 VSIG1
IPO5P1 SYT13 CACNG8 SALL2 ZNF85 ZNF765 HSD17B13 CCDC150 CYP17A1 OR51E2 CYP3A43 NDUFB8P1 PSPN SCN3B SEC14L4 RP11-58E21.1 ADGRD2 AP006285.1 AP006285.2 COL28A1 CLNK LILRB1 ZNF557 SINHCAF RHEX
